Ptf1a (pancreas specific transcription factor, 1a)
Mus musculus, ChIP-Atlas target genes

Method: ChIP-seq peaks within 1 kb of the transcription start site, averaged over public experiments; at most 1,000 genes are listed

Genes ranked by mean peak score (1000):
Kirrel2 Slc16a12 Insig1 Rbpjl Cpa1 Wfikkn1 Smco4 Pnliprp1 Gpr35 Ctrb1 Kcnq1 C1qa Rnh1 Zg16 Cel Cbfa2t3 Tnfaip8 Gcat Gapdhs Slc38a3 Clps Try5 Gfi1 Fbxo16 Yrdc
1110065P20Rik Gm1604b Fjx1 B230307C23Rik Cavin2 Zc3h12d Prss2 Ctrl Marchf5 Cpeb3 Pacc1 Chd9 Folr2 Cela1 Lgals12 Zmynd8 Ppib Cuzd1 Hspb1 Rap1gap Nt5c3 Prr15l Reg3d Lonrf2 Lrrtm2
Pepd Pcif1 Defb28 Fbxl19 Rev1 Cxxc1 Gck Mro Bcar3 Hdac11 Dram2 Cept1 Ldb3 Zbtb49 Lyar Trmt13 Arhgap24 Zbtb38 Pkd2l2 Pnliprp2 Rhbdf1 Homer2 Dtna Reg1 Erp27
Myocos Ccdc30 Lgals1 Dars1 Rufy4 Eapp Cc2d1a Brme1 Cabp2 Nupr1 Tex14 Gamt Try10 Rph3al Fam53a Camk1d Scgb1c1 Snx14 Zfp236 Elmod2 Rad51d Fzd5 Parp16 Ppip5k2 Gin1
Ggt5 Upp2 Tfap4 Cpn1 Hgfac Klk1b5 Fut1 Mpp3 Setdb1 Erln Arsg Pcbd1 Lin37 Sspn Thap2 Lamb3 Dsg2 Ralgps1 Klb Taar8b Amy2a5 Vtn Amy2a4 Amy2a3 Amy2a2
Gramd1b Nme2 Asmt Slc7a1 Cbx5 Kbtbd12 Cdk18 Atxn7l1 Gm33887 Hspb2 Cryab Abhd12 Rpl3l Cpa2 Tmem184a Rpl10a Adk Cmpk2 Zbtb12 Igf1 Lfng Degs1 Klk1 Fgf21 Rps29
Nsg2 Ifrd1 Zbtb18 Rab26 Gjb1 Gna14 Taar8a Arhgdig Mef2d Depp1 Cltc Dlat Large2 Gse1 Stip1 Vps33a Sap30l Prss8 Aqp12 Tef Klk1b4 Ing5 Tspan12 Fxyd1 Rnase4
Ang Try4 Ypel5 Taar8c Gale Map7 Lrp8 Arhgef38 Tnfsf15 Mfsd6l Phactr1 Elmo2 Lrch1 Commd1 Cracdl Kidins220 Angptl8 Irag2 Ccdc171 Cela2a Myo7a Vars1 D17H6S56E-5 Sh3glb1 Akt2
Gtf3c6 Abr Nrbp2 Amy2b Ubac2 Vmn1r50 Inppl1 Smim13 Mtrf1l Nbea P2ry14 Ibtk Tle6 Sgk2 Nudt19 Sipa1l3 Slf2 Pacsin2 Cdc34 Fam13a Gramd2b Tlr2 Vmn1r42 Edem3 Mrc1
Polr3b Cela3b Pdcd4 Mxra8 Gal Unc79 Vcf1 Mtnap1 Dlc1 Apobec3 Kcnd3 Dmbt1 Arl10 Zfp607b Aplp2 Fam110a A930018P22Rik Adgra3 Pigz Ankrd37 As3mt Kdm5a Tob2 Dusp26 Hes6
Gys1 Mcub Slc29a1 Ubap1l Taf11 Anks1 Pafah2 Rimbp3 Slc27a1 Dennd2b Chd4 Grb7 Nfe2l2 Spint2 Fam167a Slc10a6 Ubxn10 Rpusd4 Sir2l1 Dipk1b St6galnac2 Kifc3 Atxn2l Chac2 Treh
Taf6l Cldn3 Leng9 C2cd4b Nedd9 Btbd17 Cabcoco1 Naf1 Atp13a4 Pld5 Sh3tc1 Actrt3 Srsf7 Abtb2 Tead2 Mia Smarcd2 Dip2b Cd63 Gabpb2 Hspb8 Arhgef28 Slco4a1 Stbd1 Wtap
Dnase1l3 Tspear Zfc3h1 Cd99l2 Pdk2 Neil1 Cux2 Slc12a8 Klf15 Tff2 Myo1h Bcar1 Rnpepl1 Eva1b Tmem38b Cyrib Uqcrc2 Rorc Amer1 Dclre1c Akr1b1 Atg16l2 Esrrg Ogt Coq8b
Mtf2 Pin1rt1 Lrba Ist1 Mrln Mrpl34 Lmcd1 Eef2k Arhgef4 Clcn3 Gp2 Itprip Shroom3 Kif18a Pou2f3 Hnf4a Cln6 Hectd1 Ablim1 Myh14 Plk2 Nob1 Zfand5 Trub1 Tsc1
Inpp5a Snai1 Nme1 Oasl1 Zfhx3 Ifi30 Abhd8 Sgms1 Wdr72 Kmt2d Map3k5 Zfp740 Slc35h1 Epb41 Ctrc Hexim2 Zdhhc1 Myoc Orai1 Retreg1 Hlcs Rdm1 Tmtc4 Shoc1 Arhgef2
Slc22a7 Cyb561 Tiam1 Vwa3b Arhgef12 Radil Mtus1 Chp2 Hmgb1 Gar1 P4ha2 Igsf11 Tle1 Aacs Mpped2 Bhlha15 Mfng Perp Zranb3 R3hdm1 Phlda1 Psen2 Lyve1 Arfgap3 Usp16
Ddx54 Syngr2 Gm19345 Ubb Coq10a Trim7 Specc1 Mef2a Rnase1 Igfals Calm1 Hsp90ab1 Srsf1 Gpd1 Ddx55 Calca Tbx6 Isyna1 Pou2af2 Klc1 Lcn12 Ntn1 Nckap5 E030018B13Rik Galk2
Pcnx4 Cmtm1 Tceal9 Tbx21 Calm3 Dennd1b Cad Tlnrd1 Spg11 Chmp4b Sntb1 Bbc3 Atp6v1h Asap3 Tmeff1 Kdm5b Hdgf Mrps28 Arnt Gsn Golph3l A130010J15Rik Cep72 Castor2 Ankrd22
Cmtm8 Gch1 Tmem232 Rbm18 Mrrf Psmd4 Trmt9b Bok Ppp1r10 Cgn Dmd Snd1 Hmgn2 Dnajc6 Rasgef1a Ca9 Shc4 Kctd14 A630076J17Rik Sstr1 Hibadh Calm2 Prss3b Mat1a Pla1a
Gspt1 Gm5148 Mcf2l Dynll2 Trappc10 Eya2 Mustn1 Tob1 Kmt2b Mterf2 Cited4 Srpk2 Slc6a9 Ctu1 Miga2 Sync Sesn2 Zbtb2 Tbc1d8 Limk1 AW549877 Mnd1 Cep120 Hjurp A730008H23Rik
Sesn1 Coro1a Cep57l1 Kctd9 Cdca2 Cela3a Slc5a11 Gusb Tfap2b Atf4 Adgrg1 Kng1 Chmp3 Nptn Mrfap1 Ganab Cdk5 Ccng2 Sec31a Dtx2 Asic4 Kdm3a Cpap Abhd16b Dnajc7
Snx17 Eif2b4 Npat Atm Exoc4 Arap1 Rusf1 Cpb1 Rcan3 Nck2 Il4ra Clip1 Inpp5b Rras2 Vldlr Tti2 Josd2 Vamp1 Slc26a6 Sphk1 Psg16 Vwa2 Pyurf Mafa Syt5
Kpnb1 Tmem229b Fam90a1b Apoo Hmgcs2 Atad2 Ube2g2 Birc5 Crocc Cadps Sgpp2 Fpgs Plin4 Slc26a8 Mapk14 Lcmt2 Cyria Mapda 2900026A02Rik Mamdc2 Hip1r Gm4925 Arl1 Arg2 Rnf186
Rgs9 Tmem131l Rnf187 Acadm Nedd1 Ccdc126 Ost4 Trip4 Pla2g15 Chid1 Llgl2 Gda Rnf112 Pkm Fmnl3 Rasef Adnp Eml6 Trp63 Zfp1 Csnk1g1 Arhgef39 Zc3h6 Ift22 Tuba1c
Lpin3 Psmd3 Fzd9 Pde8a Zfp40 Ccni Abracl 2010109A12Rik Cfap20 Dnaaf10 Pno1 Tox4 Rab2b Egr1 Nop14 Grk4 Ints9 Hmbox1 Yif1b Sult2b1 Edaradd Il1f10 Ncapg2 Tmcc2 Gpsm2
Ramac Pnlip Ffar2 Nr0b2 Ssx2ip Dgcr2 Prkn Pacrg Zbtb7c Slc2a5 Rtkn Pdk1 Mlycd Tonsl Kmt5b H4c14 E2f3 Myh10 F2 Dcbld1 Hsd17b4 Mif4gd Gc Cdc42ep3 Elavl2
Tspyl4 Prss3 Tet3 Mcm7 Ap4m1 Taldo1 Pcbp2 Gcnt2 Foxp2 Dcaf5 Gss Lpin2 Surf6 Ppp3ca Hint3 Igsf5 Ube2i Smim7 Xkr4 Fyco1 Fam25a Tmem9 Chgb Smim5 Hnrnpdl
Wdr62 Dnajc1 Dio1 Utp23 Tcf3 Gtpbp2 Mlx Zfp943 Zfp942 Mxd4 Iqsec3 Capn9 Gm2663 Zfp524 Ube2b Fiz1 Fads6 Xrcc1 Pinlyp Chd8 Cd36 Trp53inp1 Nceh1 Dcaf4 Gbp3
6030468B19Rik Gnb2 Arhgef3 Zbtb25 Zbtb1 Akap13 Ect2 Dpp3 Hes1 Mctp2 Slc39a14 Ccm2 Zfhx2 Habp4 Fam98a Upk3a Tlcd4 Ltbp3 Pcx Tmed5 Glt28d2 Ccdc18 H2az2 Dab2ip Lsm2
Srsf2 Mfsd11 Trip12 H6pd Fbxo36 Cds2 Rad51 Nalcn Rab6a Wif1 Tspan1 Pten Gata6 Cwc25 Ap3m1 Zfp944 Zfp758 Itgb4 Rcan1 Phaf1 Rbl1 Phactr4 Frk Uspl1 Clpx
2310030G06Rik Gdi1 Slc44a2 Slc39a2 Ahctf1 Vps26c Pcmtd1 Wfs1 Crebzf Cnn3 Ubap2 Fkbp9 Zfp335 Fam219a Dnai1 Gabarap Abhd18 Ubc Ube2d3 F2rl1 Alpk1 Mfsd8 Sult1c2 Etl4 Clec2d
Fosb Smc6 Gen1 Ldha Mt2 Cnp Fem1c Carmil3 Fem1a Vmn2r4 Tbrg1 Shprh Xndc1 Rnf121 Chchd3 Amd2 Amd1 Ddit4 Samtor Klhdc7a Churc1 Cyth1 Rrp15 Pcm1 Xrcc6
Desi1 Calr Sytl1 Zfat Tbc1d10a Cep250 Patl1 Cdip1 Vmn1r46 Brip1 Elf3 Tnpo1 Stxbp2 Clu Smim38 Zmynd10 Zbed4 Naprt Acadl Tex10 Epb41l1 Caap1 Rasgrp3 Prkag2 Ttll7
Sorbs3 Wdr47 Snrnp70 Tagln3 Azin1 Zfp219 Prdm13 Ccno Ak1 Mtmr6 Zfp821 Mapk1 Anapc11 Alyref Nxn Syne1 Emc10 Snx8 Ppp1r7 Pask Tmem267 Serpini2 Tulp2 Serpinb6a Gipc1
BC107364 Slc9a9 Ppp6c Ffar1 Clic4 Clasp2 Cd55b Tango2 Arvcf Nfe2l1 Wapl Tmem135 Fzd4 Cd151 Txndc16 Gpr137c Cblb Dennd4b Il15ra Iffo1 Zbtb14 Fitm2 Wrnip1 Tshz2 Wdtc1
Dbt Grcc10 Mdc1 Dstn Creb3l3 Chrm3 Ppm1e Mns1 Ptpn3 Polr1d Lnx2 Umod Phip Lsm5 Brpf1 BC052040 Kif2c Ifi27 Ppat Paics Slc37a1 Ier3 Vegfb Tmie Mob4
Als2cl Rab30 Ell2 Naa30 Wdr27 1600012H06Rik Gfra1 Fgf18 Tagln2 Ankle1 Nudcd1 Hook1 Gm13290 Gm13289 Gm13285 Eny2 Ddx50 Parl Fchsd2 Ttc39a Pde4a Ints3 Cdk2 1110004F10Rik Zfp959
Rassf6 Mpp7 Hsp90aa1 Gm13288 Atp13a3 Aph1c Zbtb8os Rbbp4 Pccb Mrpl21 Ighmbp2 Cutc Cox15 Slc7a11 Syvn1 Cyp4f14 Myl10 Uqcrq Ckap5 Cat Ppp4r4 Ccdc134 Uros Ston2 Bccip
Rap2b Iars1 Med9 2310057M21Rik Zfp354b Knstrn Zc3h12b Arhgef18 Ppp1r2 Tbl3 Rpl22l1 Zfp91 Lpxn Cdpf1 Anxa7 Iyd Eef1ece2 Eef1akmt4 Ccdc149 Alg3 Aldh4a1 Ablim2 Sh2d4a Poglut3 Rab27b
Cbx3 Etf1 Cabin1 Drg2 Dpysl2 Dhx16 Lrrc1 Zfp688 Fam221a Usp6nl Tsnaxip1 Ranbp10 Pknox1 Trim46 Slc39a8 Krtcap2 Med27 Fndc3a Sil1 Rtn3 Pnrc2 Lmnb1 Ndst1 Ammecr1l Aloxe3
